GO term: neutrophil chemotaxis
Species: Bos taurus
Database: Gene Ontology annotations
Description: The directed movement of a neutrophil cell, the most numerous polymorphonuclear leukocyte found in the blood, in response to an external stimulus, usually an infection or wounding.
Identifier: GO:0030593
Parent terms: is a granulocyte chemotaxis; is a neutrophil migration
Aspect: biological process
Evidence codes: IBA biological aspect of ancestor; IDA direct assay; IEA electronic annotation; IMP mutant phenotype; ISS sequence or structural similarity

Genes annotated directly (4):
- CXCL5 (chemokine (C-X-C motif) ligand 5): involved in, IDA PMID:8399143; IBA; IEA
- CXCL8 (C-X-C motif chemokine ligand 8): involved in, IMP PMID:11768129; ISS; IBA; IEA
- S100A8 (S100 calcium binding protein A8): involved in, ISS; IBA; IEA
- S100A9 (S100 calcium binding protein A9): involved in, IBA; IEA; ISS

Genes annotated directly: involved in, IEA (12):
CXCL11, CXCL13, CXCL2, CXCL3, EDN2, GRO1, JAML, LOC112442293, PIK3CA, PIKFYVE, PPIB, SYK

Genes annotated directly: involved in, IBA; IEA (4):
PPBP, CXCL9, CXCL10, PF4

Genes annotated directly: involved in, IBA (4):
CCL27, CXCR1, ITGB2, TREM1

Genes annotated directly: involved in, ISS (5):
- PPIA (peptidylprolyl isomerase A)
- CCL3 (chemokine (C-C motif) ligand 3)
- CXADR (CXADR Ig-like cell adhesion molecule)
- DPEP1 (dipeptidase 1)
- SRP54 (signal recognition particle 54)
